Organism: Homo sapiens
Source: miEAA, GO Annotations indirect mature

microRNAs (402):
hsa-miR-641 hsa-miR-6780b-5p hsa-miR-6733-5p hsa-miR-455-5p hsa-miR-424-5p hsa-miR-3171 hsa-miR-17-5p hsa-miR-4765 hsa-miR-3617-5p hsa-miR-301b-5p hsa-miR-548e-5p hsa-miR-24-1-5p hsa-miR-3612 hsa-miR-127-5p hsa-miR-7845-5p hsa-miR-4436a hsa-miR-6127 hsa-miR-3915 hsa-miR-3191-5p hsa-miR-4270 hsa-miR-16-5p hsa-miR-4433b-3p hsa-miR-4427 hsa-miR-125b-5p hsa-miR-4779
hsa-miR-95-5p hsa-miR-206 hsa-miR-6513-3p hsa-miR-548l hsa-miR-4524a-5p hsa-miR-421 hsa-miR-4711-5p hsa-miR-596 hsa-miR-216b-3p hsa-miR-146a-3p hsa-miR-4510 hsa-miR-4533 hsa-miR-6739-5p hsa-miR-5194 hsa-miR-5094 hsa-miR-650 hsa-miR-182-5p hsa-miR-4640-5p hsa-miR-6770-3p hsa-miR-210-5p hsa-miR-3153 hsa-miR-93-3p hsa-miR-4325 hsa-miR-488-5p hsa-miR-744-5p
hsa-miR-4651 hsa-miR-3616-5p hsa-miR-505-5p hsa-miR-190a-3p hsa-miR-6508-3p hsa-miR-3605-5p hsa-miR-4530 hsa-miR-6858-5p hsa-miR-1226-5p hsa-miR-30d-5p hsa-miR-548at-5p hsa-miR-320a-3p hsa-miR-4722-5p hsa-miR-15b-5p hsa-miR-92b-5p hsa-miR-7156-3p hsa-miR-6840-3p hsa-miR-4652-3p hsa-miR-4490 hsa-miR-4465 hsa-miR-5000-3p hsa-miR-6132 hsa-miR-548aw hsa-miR-937-5p hsa-miR-6133
hsa-miR-562 hsa-miR-642a-5p hsa-miR-6819-3p hsa-miR-6894-5p hsa-miR-5693 hsa-miR-96-5p hsa-miR-508-5p hsa-miR-4446-5p hsa-miR-7976 hsa-miR-6852-5p hsa-miR-7-5p hsa-miR-6824-5p hsa-miR-3150b-3p hsa-miR-455-3p hsa-miR-410-3p hsa-miR-215-5p hsa-miR-199b-5p hsa-miR-92b-3p hsa-miR-26a-5p hsa-miR-4652-5p hsa-miR-4699-5p hsa-miR-874-5p hsa-miR-6798-5p hsa-miR-765 hsa-miR-3065-3p
hsa-miR-6834-5p hsa-miR-8089 hsa-miR-939-5p hsa-miR-6780b-3p hsa-miR-141-5p hsa-miR-491-5p hsa-miR-4518 hsa-miR-7159-5p hsa-miR-503-5p hsa-miR-1271-5p hsa-miR-1323 hsa-miR-6134 hsa-miR-5702 hsa-miR-3191-3p hsa-miR-129-5p hsa-miR-3144-5p hsa-miR-6873-5p hsa-miR-181b-5p hsa-miR-3692-5p hsa-miR-4659a-3p hsa-miR-3679-5p hsa-miR-4747-5p hsa-miR-9500 hsa-miR-6740-3p hsa-miR-615-3p
hsa-miR-181a-5p hsa-miR-6069 hsa-miR-129-2-3p hsa-miR-548f-3p hsa-miR-4686 hsa-miR-7703 hsa-miR-5697 hsa-miR-6782-5p hsa-miR-548x-5p hsa-miR-6738-5p hsa-miR-5571-5p hsa-miR-19b-3p hsa-miR-218-5p hsa-miR-573 hsa-miR-3163 hsa-miR-6764-5p hsa-miR-6875-5p hsa-miR-4262 hsa-miR-30c-5p hsa-miR-194-3p hsa-miR-1291 hsa-miR-7112-5p hsa-miR-4680-3p hsa-miR-4469 hsa-miR-6895-3p
hsa-miR-548ah-5p hsa-miR-608 hsa-miR-520c-3p hsa-miR-3126-5p hsa-miR-582-3p hsa-miR-6802-5p hsa-miR-4797-5p hsa-miR-3921 hsa-miR-296-3p hsa-miR-6775-3p hsa-miR-6071 hsa-miR-760 hsa-miR-6871-3p hsa-miR-548e-3p hsa-let-7b-5p hsa-miR-337-3p hsa-miR-128-3p hsa-miR-4700-5p hsa-miR-4440 hsa-miR-26b-5p hsa-miR-5196-5p hsa-miR-32-5p hsa-miR-3189-5p hsa-miR-877-3p hsa-miR-651-5p
hsa-miR-342-3p hsa-miR-30b-5p hsa-miR-545-3p hsa-miR-5698 hsa-miR-1260b hsa-miR-4282 hsa-miR-4723-5p hsa-miR-4446-3p hsa-miR-6081 hsa-miR-199a-5p hsa-miR-606 hsa-miR-4439 hsa-miR-661 hsa-miR-6734-5p hsa-miR-5011-5p hsa-miR-4524b-5p hsa-miR-6747-3p hsa-miR-5582-3p hsa-miR-3074-5p hsa-miR-624-3p hsa-miR-6800-5p hsa-miR-4271 hsa-miR-6860 hsa-let-7f-5p hsa-miR-6815-5p
hsa-miR-6817-3p hsa-miR-1915-3p hsa-miR-6810-5p hsa-miR-192-5p hsa-miR-374a-5p hsa-miR-1301-3p hsa-miR-5047 hsa-miR-18a-5p hsa-miR-1-3p hsa-miR-4278 hsa-miR-664b-3p hsa-miR-1257 hsa-miR-6779-3p hsa-miR-6754-5p hsa-miR-4496 hsa-miR-6823-5p hsa-miR-6748-5p hsa-miR-6804-5p hsa-miR-7844-5p hsa-miR-484 hsa-miR-106a-3p hsa-miR-3928-5p hsa-miR-4304 hsa-miR-4687-5p hsa-miR-211-3p
hsa-miR-548p hsa-miR-8066 hsa-miR-4323 hsa-miR-885-3p hsa-miR-140-5p hsa-miR-1297 hsa-miR-646 hsa-miR-671-5p hsa-miR-4784 hsa-miR-7109-5p hsa-miR-4679 hsa-miR-92a-2-5p hsa-miR-5681a hsa-miR-4667-5p hsa-miR-6165 hsa-miR-6753-5p hsa-miR-4467 hsa-miR-4722-3p hsa-miR-6836-5p hsa-miR-5695 hsa-miR-298 hsa-miR-30a-5p hsa-miR-6130 hsa-miR-5197-3p hsa-miR-409-5p
hsa-miR-3124-3p hsa-miR-19a-3p hsa-miR-4677-3p hsa-miR-4743-3p hsa-miR-548c-3p hsa-miR-2110 hsa-miR-99a-5p hsa-miR-5186 hsa-miR-6855-3p hsa-miR-4441 hsa-miR-6857-3p hsa-miR-3136-5p hsa-miR-4512 hsa-miR-8067 hsa-miR-3691-3p hsa-miR-130b-5p hsa-miR-766-3p hsa-miR-548o-3p hsa-miR-653-3p hsa-miR-6891-5p hsa-miR-6794-5p hsa-miR-7110-3p hsa-miR-24-2-5p hsa-miR-655-5p hsa-miR-1304-5p
hsa-miR-5187-3p hsa-miR-6877-3p hsa-miR-25-3p hsa-miR-4758-3p hsa-miR-6825-5p hsa-miR-3609 hsa-miR-629-3p hsa-miR-124-3p hsa-miR-939-3p hsa-miR-3184-5p hsa-miR-4689 hsa-let-7c-3p hsa-miR-3158-5p hsa-miR-3118 hsa-miR-579-3p hsa-miR-548az-3p hsa-miR-6504-3p hsa-miR-130b-3p hsa-miR-301a-5p hsa-miR-1976 hsa-miR-4653-5p hsa-miR-363-3p hsa-miR-30e-5p hsa-miR-6851-3p hsa-miR-1343-3p
hsa-miR-4659b-3p hsa-miR-4999-3p hsa-miR-548n hsa-miR-6870-5p hsa-miR-6508-5p hsa-miR-7106-5p hsa-miR-3173-3p hsa-miR-6129 hsa-miR-1185-5p hsa-miR-181d-5p hsa-miR-6865-5p hsa-miR-6829-5p hsa-miR-21-5p hsa-miR-944 hsa-miR-4513 hsa-miR-202-5p hsa-miR-548f-5p hsa-miR-4495 hsa-miR-4725-3p hsa-miR-6776-3p hsa-miR-129-1-3p hsa-miR-4661-5p hsa-miR-1266-5p hsa-miR-1914-3p hsa-miR-1343-5p
hsa-miR-6727-3p hsa-miR-548a-3p hsa-miR-5586-3p hsa-miR-328-3p hsa-miR-759 hsa-miR-4272 hsa-miR-1227-3p hsa-miR-183-5p hsa-miR-6875-3p hsa-miR-548ar-3p hsa-miR-6757-5p hsa-miR-7111-5p hsa-miR-2467-3p hsa-miR-6849-3p hsa-miR-5585-5p hsa-miR-4793-3p hsa-miR-5699-5p hsa-miR-4519 hsa-miR-423-5p hsa-miR-548g-5p hsa-miR-138-5p hsa-miR-5680 hsa-miR-6789-5p hsa-miR-6756-5p hsa-miR-4443
hsa-miR-543 hsa-miR-8062 hsa-miR-92a-3p hsa-miR-6721-5p hsa-miR-4726-5p hsa-miR-7847-3p hsa-miR-4457 hsa-miR-6838-5p hsa-miR-3611 hsa-miR-134-5p hsa-miR-4763-3p hsa-let-7e-5p hsa-miR-6512-3p hsa-miR-1277-5p hsa-miR-3622b-5p hsa-miR-3678-3p hsa-miR-375-3p hsa-miR-6765-3p hsa-miR-548aj-5p hsa-miR-181c-5p hsa-miR-1207-5p hsa-miR-3115 hsa-miR-367-3p hsa-miR-5582-5p hsa-miR-7152-5p
hsa-miR-4795-5p hsa-miR-125a-5p hsa-miR-505-3p hsa-miR-6720-5p hsa-miR-1224-5p hsa-miR-3924 hsa-miR-1468-3p hsa-miR-6873-3p hsa-miR-202-3p hsa-let-7a-5p hsa-miR-6510-5p hsa-miR-6766-5p hsa-miR-1225-3p hsa-miR-7112-3p hsa-miR-338-3p hsa-miR-4716-3p hsa-miR-195-5p hsa-miR-593-5p hsa-miR-877-5p hsa-miR-34a-5p hsa-miR-6783-3p hsa-miR-192-3p hsa-miR-433-5p hsa-miR-15a-5p hsa-miR-6806-3p
hsa-miR-497-5p hsa-miR-6830-3p

microRNA set: eukaryotic initiation factor 4E binding (GO:0008190)
